Structure: PVQL
Species: Caenorhabditis elegans
Database: Alliance of Genome Resources curated wild-type expression
Description: Interneuron, projects along ventral cord to ring
Identifier: WBbt:0004076
Parent terms: is a lumbar left ganglion neuron; is a PVQ

Genes expressed here (93):
- gpa-18 (G Protein, Alpha subunit): (Nematoda Life Stage, in situ reporter) PMID:33378642
- hlh-14 (Helix-loop-helix protein 14): (Nematoda Life Stage, in situ reporter) PMID:14627726; (Nematoda Life Stage, in situ reporter) PMID:21698137
- ceh-88 (Homeobox domain-containing protein): (L4 larva Ce, in situ reporter) PMID:32814896
- npr-2 (G-protein coupled receptors family 1 profile domain-containing protein): (Nematoda Life Stage, in situ reporter) PMID:25527285
- acr-15 (Acetylcholine receptor subunit alpha-type acr-15): (Nematoda Life Stage, in situ reporter) PMID:17081982
- coq-8 (Atypical kinase coq-8, mitochondrial): (Nematoda Life Stage, in situ reporter) PMID:16412698
- ceh-58 (Homeobox domain-containing protein): (L4 larva Ce, expression assay) PMID:32814896
- ceh-21 (Homeobox protein ceh-21): (L4 larva Ce, in situ reporter) PMID:32814896
- sax-3 (Protein sax-3): (Nematoda Life Stage, in situ reporter) PMID:9458046; (Nematoda Life Stage, in situ reporter) PMID:33378642
- sru-17 (Serpentine Receptor, class U): (Nematoda Life Stage, in situ reporter) PMID:29293491
- ceh-41 (Homeobox domain-containing protein): (L4 larva Ce, in situ reporter) PMID:32814896
- frpr-18 (FMRFamide peptide receptor frpr-18): (Nematoda Life Stage, in situ reporter) PMID:27585848
- chdp-1 (Calponin homology domain-containing protein): (larva Ce, in situ reporter) PMID:27415421; (adult Ce, in situ reporter) PMID:27415421; 1 more
- npr-11 (Putative neuropeptide Y receptor 11): (Nematoda Life Stage, in situ reporter) PMID:32576621
- ceh-48 (One cut domain family member): (L4 larva Ce, in situ reporter) PMID:32814896
- mpz-1 (PDZ domain-containing protein): (Nematoda Life Stage, in situ reporter) PMID:16890216
- dop-6 (G-protein coupled receptors family 1 profile domain-containing protein): (Nematoda Life Stage, in situ reporter) PMID:27984591; (Nematoda Life Stage, in situ reporter) PMID:33378642
- unc-7 (Innexin;Innexin unc-7): (Nematoda Life Stage, in situ reporter) PMID:19621339
- zig-5 (Zwei Ig domain protein zig-5): (Nematoda Life Stage, in situ reporter) PMID:11809975
- mir-124 (ncRNA): (Nematoda Life Stage, in situ reporter) PMID:20176573
- egl-47 (putative G-protein coupled receptor egl-47): (Nematoda Life Stage, in situ reporter) PMID:15456826
- ceh-89 (Homeodomain-only protein): (L4 larva Ce, expression assay) PMID:32814896
- asic-1 (Degenerin-like protein asic-1): (Nematoda Life Stage, in situ reporter) PMID:19037257; (Nematoda Life Stage, in situ reporter) PMID:36200489
- ugt-50 (Putative UDP-glucuronosyltransferase ugt-50;UDP-glucuronosyltransferase;glucuronosyltransferase): (Nematoda Life Stage, in situ reporter) PMID:15693946
- inx-3 (Innexin-3): (Nematoda Life Stage, in situ reporter) PMID:19621339
- acc-2 (Acetylcholine-gated chloride channel subunit acc-2): (Nematoda Life Stage, in situ reporter) PMID:33378642
- sra-6 (Serpentine receptor class alpha-6): (Nematoda Life Stage, in situ reporter) PMID:12490565; (Nematoda Life Stage, in situ reporter) PMID:7585938; 2 more
- dgn-1 (Dystroglycan 1): (Nematoda Life Stage, in situ reporter) PMID:22275151
- inx-13 (Innexin): (Nematoda Life Stage, in situ reporter) PMID:19621339
- uig-1 (PH domain-containing protein;Protein vav): (Nematoda Life Stage, in situ reporter) PMID:31042115
- flp-26 (GGAGEPLAFSPDMLSLRF-amide): (Nematoda Life Stage, in situ reporter) PMID:33378642
- sre-4 (Serpentine Receptor, class E (Epsilon)): (Nematoda Life Stage, in situ reporter) PMID:29293491
- ser-1 (G-protein coupled receptors family 1 profile domain-containing protein): (Nematoda Life Stage, in situ reporter) PMID:16291940
- irx-1 (Putative iroquois-class homeodomain protein irx-1): (L4 larva Ce, in situ reporter) PMID:32814896
- ceh-38 (Homeobox protein ceh-38;One cut domain family member): (L4 larva Ce, in situ reporter) PMID:32814896
- ceh-74 (Homeobox domain-containing protein): (L4 larva Ce, in situ reporter) PMID:32814896
- ceh-100 (Homeobox domain-containing protein): (L4 larva Ce, expression assay) PMID:32814896
- unc-36 (Voltage-dependent calcium channel unc-36): (Nematoda Life Stage, in situ reporter) PMID:16838374
- unc-53 (Adapter protein unc-53;Calponin-homology (CH) domain-containing protein): (Nematoda Life Stage, in situ reporter) PMID:12091307
- zag-1 (Zinc finger E-box-binding homeobox protein zag-1): (Nematoda Life Stage, in situ reporter) PMID:30291162; (L4 larva Ce, in situ reporter) PMID:32814896
- srh-277 (Serpentine Receptor, class H): (Nematoda Life Stage, in situ reporter) PMID:29293491
- pxn-2 (Peroxidasin homolog pxn-2): (Nematoda Life Stage, in situ reporter) PMID:20876652
- srg-32 (Serpentine receptor class gamma): (Nematoda Life Stage, in situ reporter) PMID:33378642; (Nematoda Life Stage, in situ reporter) PMID:29293491
- acr-2 (Acetylcholine receptor subunit beta-type acr-2): (Nematoda Life Stage, in situ reporter) PMID:20027209
- inx-19 (Innexin-19): (Nematoda Life Stage, in situ reporter) PMID:23093425; (Nematoda Life Stage, in situ reporter) PMID:17512411
- mir-234 (ncRNA): (3-fold embryo Ce, in situ reporter) PMID:31200102; (adult Ce, in situ reporter) PMID:31200102; 2 more
- del-9 (DEgenerin Like): (Nematoda Life Stage, in situ reporter) PMID:36342909
- eat-4 (Major facilitator superfamily (MFS) profile domain-containing protein;putative vesicular glutamate transporter eat-4): (Nematoda Life Stage, in situ reporter) PMID:24243022; (Nematoda Life Stage, in situ reporter) PMID:33378642
- ceh-18 (Homeobox protein ceh-18;POU domain protein): (L4 larva Ce, in situ reporter) PMID:32814896
- npr-17 (putative G-protein coupled receptor C06G4.5): (Nematoda Life Stage, in situ reporter) PMID:20534837
- str-84 (Serpentine receptor class r-10): (Nematoda Life Stage, in situ reporter) PMID:29293491
- lin-41 (Protein lin-41): (Nematoda Life Stage, expression assay) PMID:35622497
- srv-32 (G-protein coupled receptors family 1 profile domain-containing protein): (Nematoda Life Stage, in situ reporter) PMID:33378642; (Nematoda Life Stage, in situ reporter) PMID:29293491
- dkf-2 (Serine/threonine-protein kinase dkf-2): (Nematoda Life Stage, in situ reporter) PMID:19671928
- unc-9 (Innexin;Innexin unc-9): (Nematoda Life Stage, in situ reporter) PMID:19621339
- ceh-5 (Homeobox protein ceh-5): (Nematoda Life Stage, in situ reporter) PMID:32601060
- nhr-83 (pseudo): (Nematoda Life Stage, in situ reporter) PMID:10545240
- snf-11 (Transporter): (Nematoda Life Stage, in situ reporter) PMID:15542610
- ceh-30 (Homeobox protein ceh-30): (L4 larva Ce, in situ reporter) PMID:32814896
- lin-11 (Protein lin-11): (Nematoda Life Stage, in situ reporter) PMID:33378642; (Nematoda Life Stage, in situ reporter) PMID:9482795; 2 more
- unc-73 (CRAL-TRIO domain-containing protein;DH domain-containing protein;Rho guanine nucleotide exchange factor 26;Triple functional domain protein): (Nematoda Life Stage, in situ reporter) PMID:16140983
- inx-7 (Innexin;Innexin-7): (Nematoda Life Stage, in situ reporter) PMID:19621339
- gpa-14 (Guanine nucleotide-binding protein alpha-14 subunit): (Nematoda Life Stage, in situ reporter) PMID:10192394
- fmi-1 (Cadherin EGF LAG seven-pass G-type receptor fmi-1): (Nematoda Life Stage, in situ reporter) PMID:20876647; (Nematoda Life Stage, in situ reporter) PMID:23376536
- ntr-1 (G-protein coupled receptors family 1 profile domain-containing protein;Nematocin receptor 1): (Nematoda Life Stage, in situ reporter) PMID:23112335
- ceh-39 (Homeobox protein ceh-39): (L4 larva Ce, in situ reporter) PMID:32814896
- dop-1 (Dopamine receptor 1): (Nematoda Life Stage, in situ reporter) PMID:14568548
- nlp-17 (Neuropeptide-Like Protein): (adult Ce, in situ reporter) PMID:37426742; (2-fold embryo Ce, in situ reporter) PMID:37426742; 5 more
- cam-1 (Tyrosine-protein kinase receptor cam-1): (Nematoda Life Stage, in situ reporter) PMID:10556063; (Nematoda Life Stage, in situ reporter) PMID:28993416
- dcar-1 (G-protein coupled receptors family 1 profile domain-containing protein): (Nematoda Life Stage, in situ reporter) PMID:25086774; (Nematoda Life Stage, in situ reporter) PMID:22090488
- gpa-9 (Guanine nucleotide-binding protein alpha-9 subunit): (Nematoda Life Stage, in situ reporter) PMID:10192394
- ceh-44 (Homeobox protein cut-like ceh-44): (L4 larva Ce, expression assay) PMID:32814896
- pax-3 (Paired box protein 3 homolog): (embryo Ce, in situ reporter) PMID:26953187
- lgc-57 (Glycine receptor subunit beta-type 4): (Nematoda Life Stage, in situ reporter) PMID:33378642; (Nematoda Life Stage, in situ reporter)
- dkf-1 (Serine/threonine-protein kinase dkf-1): (Nematoda Life Stage, in situ reporter) PMID:16613841
- arrd-4 (Arrestin C-terminal-like domain-containing protein): (Nematoda Life Stage, in situ reporter) PMID:33378642
- glr-5 (GLutamate Receptor family (AMPA)): (Nematoda Life Stage, in situ reporter) PMID:11222641
- acr-5 (Acetylcholine receptor subunit alpha-type acr-5): (Nematoda Life Stage, in situ reporter) PMID:33378642
- glr-1 (Glutamate receptor 1): (Nematoda Life Stage, in situ reporter) PMID:7477293; (Nematoda Life Stage, in situ reporter) PMID:11222641; 1 more
- pros-1 (Homeobox protein prospero homolog 1): (L4 larva Ce, in situ reporter) PMID:32814896
- nmgp-1 (Neuronal Membrane GlycoProtein): (adult hermaphrodite Ce, in situ reporter) PMID:34816431
- ceh-14 (LIM/homeobox protein ceh-14): (Nematoda Life Stage, in situ reporter) PMID:23608457; (Nematoda Life Stage, in situ reporter) PMID:33378642; 2 more
- sri-1 (Serpentine Receptor, class H): (Nematoda Life Stage, in situ reporter) PMID:29293491
- ceh-43 (Homeobox domain-containing protein;Homeobox protein ceh-43): (L4 larva Ce, in situ reporter) PMID:32814896; (Nematoda Life Stage, in situ reporter) PMID:11747075
- ntr-2 (Nematocin receptor 2): (Nematoda Life Stage, in situ reporter) PMID:23112335
- qui-1 (Protein qui-1): (Nematoda Life Stage, in situ reporter) PMID:14988722; (Nematoda Life Stage, expression assay) PMID:35201977
- vab-15 (Homeobox protein vab-15): (L4 larva Ce, in situ reporter) PMID:32814896
- gcy-12 (Receptor-type guanylate cyclase gcy-12): (Nematoda Life Stage, in situ reporter) PMID:26434723
- ace-2 (Carboxylic ester hydrolase): (Nematoda Life Stage, in situ reporter) PMID:12911746
- snet-1 (Protein snet-1): (Nematoda Life Stage, in situ reporter) PMID:20929849
- ceh-82 (Homeobox domain-containing protein): (L4 larva Ce, in situ reporter) PMID:32814896
- ser-3 (G-protein coupled receptors family 1 profile domain-containing protein): (Nematoda Life Stage, in situ reporter) PMID:17021164
- unc-6 (Netrin unc-6): (Nematoda Life Stage, in situ reporter) PMID:8562088
